Relations of Homo sapiens SLC5A5 in curated interaction databases, through Pathway Commons

SLC5A5 interacts with ANXA1 (BioGRID) [PMID 31672844]; ARF4 (BioGRID) [PMID 31672844]; ARL5B (IntAct/BioGRID) [PMID 28514442]; ATL3 (IntAct/BioGRID) [PMID 28514442, 33961781]; BAG2 (BioGRID) [PMID 31672844]; COPB1 (BioGRID) [PMID 31672844]; CTU2 (IntAct/BioGRID) [PMID 28514442]; CYSRT1 (IntAct/BioGRID) [PMID 32296183]; EHD1 (BioGRID) [PMID 31672844]; ERBIN (BioGRID) [PMID 15123239]; FAM91A1 (BioGRID) [PMID 33961781]; LDHA (BioGRID) [PMID 31672844]; LGALS3 (BioGRID) [PMID 33961781]; NBPF19 (BioGRID) [PMID 32296183]; NOTCH2NLA (BioGRID) [PMID 32296183]; NOTCH2NLC (IntAct) [PMID 32296183]; NT5E (BioGRID) [PMID 31672844]; ORMDL2 (IntAct/BioGRID) [PMID 28514442, 33961781]; PDCD6IP (BioGRID) [PMID 31672844]; PPIB (BioGRID) [PMID 31672844]; PPP1R3A (BioGRID) [PMID 31672844]; RACK1 (BioGRID) [PMID 31672844]; RHEB (BioGRID) [PMID 31672844]; SAR1A (BioGRID) [PMID 31672844]; SFXN5 (IntAct/BioGRID) [PMID 28514442, 33961781].
SLC5A5 interacts with SLC19A2 (IntAct/BioGRID) [PMID 28514442, 33961781]; TUBB3 (IntAct/BioGRID) [PMID 28514442]; VCP (BioGRID) [PMID 31672844]; VSIG8 (IntAct/BioGRID) [PMID 28514442, 33961781]; YIPF3 (IntAct/BioGRID) [PMID 28514442].